# Membrane Trafficking

Organism: Rattus norvegicus
Source: Reactome, Enrichment Map gene sets
Note: members projected from human orthologs

Genes (541):
Gja8, Rab3a, Dennd4b, Rab3gap2, Preb, Btc, Cd4, Rab21, Kdelr1, Fcho2, Ston2, Cd3g, Vps37c, Vamp2, Scoc, Akt2, Cops7a, Hps4, Bicd2, Pacsin2, Gjb5, Epn1, Tsg101, Pafah1b1, Rab5b,
Gjc1, Copg2, Ykt6, Rab6b, Sec16a, Fcho1, Vps4b, Rab35, Snap91, Kifc1, Trappc9, Rab5c, Kif2a, Klc1, Tbc1d10a, Capzb, Rab27b, Dnase2, Chmp2a, Kif6, Snap23, Ankrd28, Kif3b, Cops2, Tgoln2,
Dab2, Dync1i1, Sytl1, Cops7b, Ctsc, Gorasp1, Kif23, Chmp4b, Vps37a, Sec24b, Ap2a1, Vps36, Kif20a, Tbc1d8b, Dennd4c, Clvs2, Trappc10, Ap4s1, Ubap1, Serpina1, Egfr, Bloc1s3, Gosr1, Hspa8, Rab8b,
M6pr, Golgb1, Actr2, Sec24a, Tmed3, Hgs, Copb1, Gja4, Rabepk, Dctn2, Ankrd27, Amph, Stx18, Itsn2, Rin2, Tmem115, Alpi, Lrp2, Vamp4, Cog2, Sptbn2, Stx6, Kif18a, Kifc2, Gjb6,
Ldlr, Rab3il1, Rgp1, Tsc1, Rab33a, LOC100909916, Snx9, Dctn4, Sbf1, Mvb12a, Actr3, Myo6, Kif1b, Tbc1d13, Acbd3, Chml, Cops5, Ubbl1, Vti1a, Kif22, Mia2, Cog8, Arpc3, Vamp8, Cltc,
Syt11, Mia3, Snap29, Ubc, Rin3, Pum1, Ap4b1, Ap4e1, Sec22a, Scfd1, Use1, Klc4, Trappc5, Sec31a, Kif11, Dnm1, Itsn1, Arf5, Copz1, Tmed10, Nsf, Rab13, Csnk1d, Rab6a, Dync1i2,
Cops8, Rab1b, Trappc6a, Ap2a2, Tbc1d16, Rab9b, Ftl1l2, Kif9, Tmf1, Gosr2, Trappc11, Als2cl, Gabarapl2, Arrb2, Wnt5a, Capza3, Alpp, Rab8a, Dennd1a, Il7r, Arcn1, Rab4a, Rab12, Nedd8, Trappc1,
Galnt1, Gja10, Dennd5b, Tgfa, Hps1, Trappc3, Dync1li1, Gjb4, Vps51, Tbc1d15, Stam2, Dctn1, Ston1, Yipf6, Mon1b, Lman1, Actr1a, Cog3, Tf, Kif27, Kif13b, Vamp7, Stam, Napa, Trip10,
Tacr1, Napb, Kif18b, Golga2, Gabarap, Klc3, Eps15, Ulk1, Kif5b, Rab3ip, Snx5, Arpc5, Rinl, Bloc1s1, Lman1l, Cyth4, Ap3s1, Arf6, Pip5k1c, Sptan1, Tpd52, Dennd1b, Rab18, Tbc1d24, Trappc2l,
Ubqln1, Copz2, Rin1, Dctn3l1, Sar1b, Gns, Tjp1, Cd55, Galnt2, Arf4, Dbndd2, Rab36, Agtr1, Rab39a, Dennd5a, Ap1g1, Gja5, Tbc1d10b, Vps37d, Necap2, Rab10, Fnbp1l, Ywhae, Gjd3, Akp3,
Kif28, Syt9, Cbl, Kif16b, Sptbn1, Hip1, Arfgap3, Cnih1, Trappc12, Tor1a, Kif21a, Chmp3, Cltb, Cenpe, Gja3, Src, Syt2, Cope, Dync1h1, Fth1-ps5, Gbf1, Kif3a, Cops4, Cops6, Mvb12b,
Cyth2, Cftr, Dennd4a, Sec22b, Fzd4, Dync1li2, Syt1, Napg, Vps4a, Map1lc3b, Kif5a, Sec23ip, Rabgef1, Ctsz, Dynll1, Picalm, Optn, Ppp6c, Ap2s1, Stx4, Arpc2, Vps28, Agfg1, Dnm2, Tbc1d2,
Rint1, Chmp4c, Pla2g4a, Capza1, Cog7, Ap4m1, Gjb3, Ap1s3, Tfrc, Arfgap1, Sptbn5, Dennd2d, Tbc1d17, Ereg, Arf3, Sec24d, Chmp7, Trappc13, Copg1, Sec13, Dvl2, Synj2, Dennd2a, Snf8, Clint1,
Gapvd1, Vps45, Vta1, Tbc1d25, Ftl1, Arfip2, Dennd6a, Trip11, Rhobtb3, Pacsin3, Trappc4, Arfgap2, Rab38, Dtnbp1, Zw10, Stx17, Kif4b, Sptb, Epn2, Dctn5, Racgap1, Bnip1, Ap1b1, Ocrl, Bloc1s4,
Col7a1, Tbc1d7, Actr10, Stx16, Ap3b1, Cog5, Apob, Gps1, Mon1a, Vps37b, Pafah1b3, Chmp5, Cops3, Kif1a, Trappc8, Stx5, Vps25, Kif15, Kif2c, Ric1, Fnbp1, Kifap3, Kdelr3, Bin1, Slc2a8,
Sec31b, Klc2, Reps1, Ap2m1, Gak, Pafah1b2, Rab27a, Dynll2, Cog4, Rps27a, Tbc1d10c, Chmp6, Gjc2, Tbc1d14, Cog6, Trappc6b, Kdelr2, Ubb, Gjb1, Eps15l1, Rab1a, Gja1, Chmp2b, Arrb1, App,
Golga1, Arl1, Dennd1c, Vps54, Sec16b, Hbegf, Vamp3, Reps2, Sec24c, Gjd4, Ubqln2, Tmed2, Slc18a3, Trappc2, Ldlrap1, Sh3d19, Kif26a, Copb2, Ap1m2, Sptbn4, Lman2, Scarb2, Gdi1, Tsc2, Spta1,
Cd59b, Rab11a, Ins1, Kif2b, Necap1, Dnajc6, Rab11b, Rab5a, Uso1, Bloc1s6, Bet1, Grk2, Capza2, Kif12, Ap2b1, Ppp6r3, Kif19, Usp6nl, Rabgap1, Sh3kbp1, Areg, Aak1, Tpd52l1, Gcc2, Chrm2,
Rab31, Ank1, Cyth1, Bicd1, Dennd3, Pik3c2a, Akt3, Kif1c, Sort1, Avpr2, Kif3c, Cd3d, Rab7a, Ap1g2, Gcc1, Cog1, Dnm3, Hip1r, Sh3gl3, Rab30, Sec22c, Vps53, Dctn6, Madd, Cyth3,
Snx18, Rab14, Copa, Rab33b, Egf, Ap1s2, Als2, Avp, Synj1, Fth1, Mcfd2, Chm, Txndc5, Adrb2, Gdi2, Pla2g6, Clvs1, Tbc1d20, Ccz1, Sh3gl2, Tmed9, Agpat3, Cnih2, Gria1, Sh3gl1,
Dennd2c, Clta, Arf1, Kif26b, Gjd2, Rab9a, Kif4a, Folr1, Arfrp1, Cnih3, Akt1, Rab7b, Nbas, Vps52, Arpc1a, Sbf2, Rab43, Kif21b, Ap1m1, Tmed7, Snapin, Dennd2b, Syt8, Grb2, Tor1b,
Rab3gap1, Pacsin1, Golga4, Arpc4, Kif20b, Tfg, Cpd, Dennd6b, Gjb2, Snx2, Ap1s1, Igf2r, F8, Bet1l, Grk3, Sec23a

Identifier: R-RNO-199991.1
